Organism: Mus musculus
Source: miEAA, GO Annotations indirect mature

microRNAs (1):
mmu-miR-149-5p

microRNA set: telomere assembly (GO:0032202)
